Organism: Drosophila melanogaster
Source: FlyEnrichr library WikiPathways 2018
Set type: genes taking part in a curated pathway

Genes (24):
Mdh2, PCB, Hex-A, Ldh, CG7430, PyK, Pfk, Pgk, Ald1, Got2, Pgi, fbp, Mdh1, muc, Got1, Hex-C, Pglym78, Pglym87, Eno, Hex-t2, Pdha, Tpi, Pdhb, CG10924

Set: Glycolysis and Gluconeogenesis WP144
